Gene set: hsa-miR-4451
Species: Homo sapiens
Database: Harmonizome dataset TargetScan Predicted Nonconserved microRNA Targets
Link: http://www.targetscan.org/cgi-bin/targetscan/vert_70/targetscan.cgi?mirg=hsa-miR-4451
Set type: microRNA
Association: target gene-microRNA associations predicted using nonconserved miRNA seed sequences
Measurement: association by computational motif search

Genes (311):
ITGAD, PTPRZ1, PRUNE1, TRIM27, CR1, PRDM14, ALOX15B, KRTAP4-2, LPP, CTXN2, PARP1, TMBIM6, ROR1, PHF12, MOSPD2, GCFC2, C2CD2, GIN1, ABCB5, AS3MT, RBM14, AKAP5, DISC1, DCSTAMP, F2RL3,
KLHL27, WNT2B, SLC34A1, IL1RAP, STAG3L3, TMEM38A, RAP1GDS1, CD40LG, SSMEM1, ASPH, POC5, ACP7, COA1, INSIG1, DENND6A, PODNL1, KRTAP4-4, SLC35E2A, STAG3L2, HTR3B, PTHLH, ROCK2, CRACD, SLC18B1, TTC39A,
JAML, TMC7, C8orf34, INSR, KLB, TBX4, SEC22B, ELOC, ARRDC5, DYNAP, ST3GAL2, KPLCE, DHODH, SART1, EIF2B2, SLC9B1, LINC02897, QPRT, PDK3, RNASE7, TESMIN, CADPS2, ATP8B1, BCKDHA, PRC1,
OPTN, CORIN, NFRKB, PPFIBP1, SEC16B, MSL3, NLGN4X, ZIM3, TUBD1, MYO1H, RGS16, USP54, ZNF134, AQP9, PDIA6, AADACL4, SLC25A36, AMIGO2, PCDH11X, CAPN11, EDA2R, ZNF235, SUDS3, TMPRSS11F, JAK1,
PNMA8A, CBLB, ANKRD36B, MYO3B, GMPR2, L3MBTL2, EFCAB13, HEMGN, BCL3, CX3CR1, NR1D2, ZNF652, ATP8B4, DDX19A, CILP, PLEKHB1, ADAMTSL3, TMEM169, MDFIC, BHMT2, GABRA3, RAPGEF2, COLEC10, TRUB1, PGAP2,
MED31, GAB2, ANKRD11, B4GALT5, ZNF329, ITCH, TNNC2, LHFPL3, S100A14, NUMBL, LINGO4, CDC14A, ZC3H11A, WFDC5, CNRIP1, RNASE13, PM20D2, SPINK5, WSB2, MET, MAPK3, TMPRSS2, PDLIM3, ZYG11A, STRIP2,
MN1, SLC37A2, AKAP6, SMCO3, KCNH4, SEM1, WASL, FCGR2B, MAPK10, IRX6, GDPD1, FAM171B, CYP27C1, CNTNAP2, LMO1, SIRT2, TUBB1, UNC13D, RBM23, HYAL2, USP8, SIGLEC14, ACP3, LYVE1, PLCB4,
GNAL, ZIK1, ZNF23, MNT, GP5, PPP1R13L, PLA2G2D, OLR1, CUL4B, ASAP3, PHOX2A, PRB3, SEPTIN2, SLC26A2, BORCS6, SEMA4D, CFAP161, PTGFR, HAS2, KRTAP9-4, ERCC4, PRMT2, RSAD1, TXNDC17, ZKSCAN5,
PEAK1, KANK4, AP5Z1, TEAD2, CSTA, DKK3, HNRNPUL1, TSPAN6, PARD3B, RBM26, DNM2, GALNT13, AP5M1, CSDE1, MTMR7, SKI, ARMCX1, KDM5D, ADIPOQ, SLC25A45, C1orf115, PDE4C, SLC25A40, MITF, RNF148,
ALDH16A1, AQP6, MIER1, FRA10AC1, SFXN3, IFRD1, ARMH4, SHOC2, TKFC, UGT2A2, PLEKHA2, CDK12, CFAP300, TPRG1L, DMD, NAT2, CYCS, UGT2A1, ERP27, CYTL1, HERC3, POGLUT1, NSF, CDH10, TUBGCP4,
TM9SF4, LIFR, SRGAP3, KRT13, SERPINA1, STPG1, DTD2, MYSM1, NEO1, YES1, TDRKH, PEX5, CXCL1, STEAP1B, UQCR10, MAP7D3, CDHR1, CCL7, GPAT3, CCDC60, NUCKS1, NUAK2, ZNF445, TFAP2D, TLL2,
CWF19L2, ANKRD49, CXCL10, PDIK1L, PRR11, AFG2A, SNX22, B4GALT1, COL23A1, RHOBTB3, XRRA1, ZNF470, TLR7, P2RY4, MYO5C, RPP14, VGLL4, KRT38, PTPRT, NAPEPLD, NOL9, PECAM1, GRIPAP1, ATP6V1B2, ABCB4,
RBM15B, KBTBD13, HSD3B7, SLC25A53, MAMLD1, BACH1, WIPF1, C4orf46, COL10A1, KIF4B, C6orf47
